GO Biological Process Annotations 2015
Organism: Homo sapiens
Source: Harmonizome

SMURF1 (regulation of autophagic vacuole fusion; Any process that modulates the frequency, rate or extent of autophagic vacuole fusion. (Gene Ontology, GO_1902452))
POLR2M (maintenance of er location; Any process in which the endoplasmic reticulum is maintained in a specific location within a cell and prevented from moving elsewhere. (Gene Ontology, GO_0051685))
CST3 (regulation of elastin catabolic process; Any process that modulates the rate, frequency or extent of elastin catabolism, the chemical reactions and pathways resulting in the breakdown of elastin. (Gene Ontology, GO_0060310))
SLC19A2, SLC19A3, SLC35F3, TSPAN1 (thiamine transport; The directed movement of thiamine into, out of or within a cell, or between cells, by means of some agent such as a transporter or pore. Thiamine is vitamin B1, a water soluble vitamin present in fresh vegetables and meats, especially liver. (Gene Ontology, GO_0015888))
CX3CL1, SELPLG (leukocyte adhesive activation; The activation of loosely bound or rolling leukocytes by signals displayed on blood vessel endothelial cells, which is typically the second step in cellular extravasation. (Gene Ontology, GO_0050902))
DUSP10, INS, RPS19 (negative regulation of respiratory burst; Any process that decreases the rate frequency or extent of a phase of elevated metabolic activity, during which oxygen consumption increases; this leads to the production, by an NADH dependent system, of hydrogen peroxide (H2O2), superoxide anions and hydroxyl radicals. (Gene Ontology, GO_0060268))
CASP2, MMP19 (luteolysis; The lysis or structural demise of the corpus luteum. During normal luteolysis, two closely related events occur. First, there is loss of the capacity to synthesize and secrete progesterone (functional luteolysis) followed by loss of the cells that comprise the corpus luteum (structural luteolysis). Preventing luteolysis is crucial to maintain pregnancy. (Gene Ontology, GO_0001554))
NAA10, NAA11 (n-terminal peptidyl-glutamic acid acetylation; The acetylation of the N-terminal glutamic acid of proteins to form the derivate acetyl-glutamic acid. (Gene Ontology, GO_0018002))
IFNG, IL1B, TNF (positive regulation of calcidiol 1-monooxygenase activity; Any process that increases the rate, frequency or extent of calcidiol 1-monooxygenase activity. Calcidiol 1-monooxygenase activity is the catalysis of the reaction: calcidiol + NADPH + H+ + O2 = calcitriol + NADP+ + H2O. (Gene Ontology, GO_0060559))
HOXA5, LRP6, RSPO2, WNT7B (trachea cartilage morphogenesis; The process in which the anatomical structures of cartilage in the trachea are generated and organized. (Gene Ontology, GO_0060535))
GDF9, RETN, RUNX1 (regulation of progesterone secretion; Any process that modulates the frequency, rate or extent of progesterone secretion. (Gene Ontology, GO_2000870))
PTPN2 (regulation of interleukin-4-mediated signaling pathway; Any process that modulates the frequency, rate or extent of interleukin-4-mediated signaling pathway. (Gene Ontology, GO_1902214))
HMOX1, HMOX2 (heme oxidation; The chemical reactions and pathways resulting in the loss of electrons from one or more atoms in heme. (Gene Ontology, GO_0006788))
QTRT1, QTRT2 (queuosine biosynthetic process; The chemical reactions and pathways resulting in the formation of queuosines, any of a series of nucleosides found in tRNA and having an additional pentenyl ring added via an NH group to the methyl group of 7-methylguanosine. The pentenyl ring may carry other substituents. (Gene Ontology, GO_0008616))
AQP9, DDC, RHCG, SLC18A2, SLC22A16, TH (amine transport; The directed movement of amines, including polyamines, organic compounds containing one or more amino groups, into, out of or within a cell, or between cells, by means of some agent such as a transporter or pore. (Gene Ontology, GO_0015837))
BCO2 (carotene catabolic process; The chemical reactions and pathways resulting in the breakdown of carotenes, hydrocarbon carotenoids. (Gene Ontology, GO_0016121))
BAX (t cell homeostatic proliferation; The non-specific expansion of T cell populations within a whole or part of an organism to reach to a total number of T cells which will then remain stable over time in the absence of an external stimulus. (Gene Ontology, GO_0001777))
NMT1, NMT2, OAS2, PPM1A, PPM1B (protein myristoylation; The covalent attachment of a myristoyl group to a protein. (Gene Ontology, GO_0018377))
IL6 (glucagon secretion; The regulated release of glucagon from secretory granules in the A (alpha) cells of the pancreas (islets of Langerhans). (Gene Ontology, GO_0070091))
SP100, TMBIM1 (regulation of fas signaling pathway; Any process that modulates the frequency, rate or extent of Fas signaling pathway. (Gene Ontology, GO_1902044))
TGFB1 (defense response to fungus, incompatible interaction; A response of an organism to a fungus that prevents the occurrence or spread of disease. (Gene Ontology, GO_0009817))
ALDH1L1, ALDH1L2 (folic acid-containing compound catabolic process; The chemical reactions and pathways resulting in the breakdown of folic acid and its derivatives. (Gene Ontology, GO_0009397))
NAA10, NAA11 (n-terminal peptidyl-serine acetylation; The acetylation of the N-terminal serine of proteins to form the derivative N-acetyl-L-serine. (Gene Ontology, GO_0017198))
GSTM1, GSTM2, GSTM3 (cellular detoxification of nitrogen compound; Any cellular process that reduces or removes the toxicity of nitrogenous compounds which are dangerous or toxic. This includes the aerobic conversion of toxic compounds to harmless substances. (Gene Ontology, GO_0070458))
ELF4 (natural killer cell proliferation; The expansion of a natural killer cell population by cell division. (Gene Ontology, GO_0001787))
CXCR2, HES1, HES5, LGR4, PKD1 (metanephric tubule morphogenesis; The process in which the anatomical structures of a metanephric tubule are generated and organized from an epithelium. A metanephric tubule is an epithelial tube that is part of the metanephros. (Gene Ontology, GO_0072173))
GATA3, PRKCZ (positive regulation of interleukin-5 secretion; Any process that activates or increases the frequency, rate or extent of interleukin-5 secretion. (Gene Ontology, GO_2000664))
TWF2 (regulation of microvillus length; A process that modulates the length of a microvillus. (Gene Ontology, GO_0032532))
OXT, OXTR (positive regulation of norepinephrine secretion; Any process that increases the frequency, rate or extent of the regulated release of norepinephrine. (Gene Ontology, GO_0010701))
AXIN2, COL1A1, CTSK, FGF18, MMP2, MN1 (intramembranous ossification; Direct ossification that occurs within mesenchyme or an accumulation of relatively unspecialized cells. (Gene Ontology, GO_0001957))
